# voltage-gated calcium channel complex

Organism: Homo sapiens
Source: miEAA, miRPathDB GO Cellular component mature

microRNAs (2):
- hsa-miR-3162-3p
- hsa-miR-7158-3p
